oenocyte primordium
Drosophila melanogaster, FlyBase phenotype annotations (phenotypic class, or the anatomical structure affected)

A 'whorl' of larval oenocyte precursors which forms transiently around each 'chordotonal precursor cell C1' during stage 11. It ceases to exist when these cells delaminate during stages 11 and 12.

Identifier: FBbt:00017020
Parent terms: is a developing embryonic structure; is a primordium; is a dorsal ectoderm derivative; part of late extended germ band embryo; part of dorsal closure embryo

Genes whose perturbation gives this phenotype (1):
- aos (argos): aos<Δ7> PMID:15572130
